Organism: Homo sapiens
Source: Harmonizome
Protein domains predicted for gene products based on sequence similarity to known domain signatures

## DNA topoisomerase 2-binding protein 1
Genes: TOPBP1

## Transient receptor potential cation channel subfamily V member 5/6
Genes: TRPV5, TRPV6

## FAM180 family
Genes: FAM180A, FAM180B

## Sorting nexin-6
Genes: SNX6

## Mannose-P-dolichol utilization defect 1 protein
Genes: MPDU1, SLC66A3

## Leukemia inhibitory factor /oncostatin
Genes: LIF, OSM

## Guanylate cyclase activating protein 2
Genes: GUCA1B

## BP28, C-terminal domain
Genes: HEATR1

## Protein kinase A anchor protein, nuclear localisation signal domain
Genes: AKAP7, ASCC1, LENG9

## Glyceraldehyde 3-phosphate dehydrogenase, catalytic domain
Genes: GAPDH, GAPDHS

## Natriuretic peptide
Genes: NPPA, NPPB, NPPC

## Coatomer gamma subunit
Genes: COPG1, COPG2

## Ribosomal protein S18
Genes: MRPS18A, MRPS18B, MRPS18C

## K homology domain, prokaryotic type
Genes: ERAL1, RPS3

## LMBR1-like membrane protein
Genes: LMBR1, LMBR1L, LMBRD1, LMBRD2

## Cwf19-like, C-terminal domain-1
Genes: CWF19L1, CWF19L2

## PLP-binding barrel
Genes: AZIN1, AZIN2, ODC1, PLPBP

## Ribosome control protein 1
Genes: RIC1

## NADH:ubiquinone oxidoreductase subunit B14.5a
Genes: NDUFA7

## Syntaxin 6, N-terminal
Genes: STX10, STX6

## Aromatic-ring hydroxylase-like
Genes: COQ6, KMO, MICAL2, MICAL3, SQLE

## AIR synthase-related protein, C-terminal domain
Genes: GART, PFAS, SEPHS1, SEPHS2

## Numb/numb-like
Genes: NUMB, NUMBL

## PEST proteolytic signal-containing nuclear protein
Genes: PCNP

## DNA polymerase family X, binding site
Genes: DNTT, POLB, POLL, POLM

## Zinc finger, Mcm10/DnaG-type
Genes: MCM10

## Cactin, central domain
Genes: CACTIN

## Voltage gated sodium channel, alpha-9 subunit
Genes: SCN9A

## DASH complex subunit Hsk3 like
Genes: BLZF1

## Ribonuclease P/MRP, subunit POP1
Genes: POP1


Collection: InterPro Predicted Protein Domain Annotations
